Organism: Mus musculus
Source: miEAA, miRTarBase mature

microRNAs (6):
mmu-miR-340-5p, mmu-miR-463-3p, mmu-miR-486a-5p, mmu-miR-486b-5p, mmu-miR-741-3p, mmu-miR-758-3p

microRNA set: Zcchc9
